Transcription factor: HEY1 (hes related family bHLH transcription factor with YRPW motif 1)
Species: Homo sapiens
Database: ChEA3 tissue library, upper GI
Content: genes co-expressed with the factor in samples of this tissue

Co-expressed genes (300):
OR6C4, RP11-93H12.3, CTD-2315A10.2, RP11-432F4.2, CEP57L1P1, AC245015.1, RP11-678D18.1, RP11-451O13.1, RPL21P109, CTC-448F2.3, CD200R1L, RP11-440K22.1, RP11-296O14.1, RP13-75G22.1, SLC22A10, GAPDHP39, AC105399.2, TEKT5, RP11-134F2.7, CTC-260E6.2, RP11-570P14.1, AC108039.1, BCAN, RP11-446E24.4, LAMP5,
RP11-83J16.1, OR10R1P, RP11-435F13.2, RP13-140E4.1, AC007560.1, SOX10, ROPN1, TMEM253, SHC4, KRT8P36, MATN4, RPSAP43, SEPTIN7P7, S100B, NTSR1, MINAR1, GIPC3, LSM1P1, PLP1, RBM44, FMO1, PSG4, SORCS1, CTC-260E6.9, CTC-493P15.2,
CD79B, RP11-466F5.3, COL22A1, VMAC, CYP4A11, KCND1, PAQR6, ABCD2, ADAM22, ZNF195, SHD, GAPDHP60, PABPC3, RP11-15K19.2, OLFML2A, COL25A1, FOXD3, CHST1, RP11-104G3.7, EIF3EP1, PNPLA5, SCHIP1, MYH8, C19orf81, HOXA13,
PCDH19, TTYH1, KIF4A, RPL21P129, RP11-182N22.7, VDAC1P4, LYAR, SEMA5B, ZNF536, FAM181A, ZBTB44, GAPT, POLE2, LGI4, HDDC2, RIIAD1, LMBRD2, SAMD1, SPOCK3, CEP295NL, CEP89, RP13-33H18.1, HAND2, KLHDC8A, KDF1,
NKAIN3, SAMD4B, ZNF160, MTCL3, RPL17P25, GAS7, CERKL, LYPD1, RP11-44N17.2, RP11-567O18.1, SLC22A3, SLC35F1, CSMD2, ATP1B3, CTCF, OR2A1, ZNF227, HNRNPCP1, E2F3, RP11-538P18.1, CTD-2207L17.1, COL20A1, RASSF4, MC2R, NES,
PTPRZ1, GRIK3, MESP2, TUBB1, TMOD2, SEC14L3, CXXC5, CDRT4, PPP1R18, RP3-393P12.1, BORCS8-MEF2B, PRDM2, SF3A1, DHRS4L1, NAP1L6P, POLR2H, RP11-958N24.2, NDUFB5, NGF, RP11-507E23.1, LSM4, DNAJC1, ZNF852, ING2, ZNF484,
SAP130, TIGIT, TMSB15A, CYP2F1, PIP5K1P1, H1-1, HNRNPA1P72, RP11-509M23.1, LIN7B, CXorf65, PDHB, B3GAT2, OR5BE1P, SUMO2P16, RP1-206D15.5, RPS7P13, HOXB2, NRXN1, SERP2, MYBL1, MKRN2, ENSAP2, COMMD8, PRDM9, FIG4,
ATP11A, ANKRD34A, CHST14, PTP4A3, FAM222A, RTF2, CTC-260F20.3, RP11-311P8.2, AVEN, RGCC, RP5-862P8.2, ABCA8, DRAM2, ALDOC, ZNF683, NCAPGP1, CDH19, CDK5RAP2, SOX8, KCNMB3P1, B3GALT2, SLC15A3, B3GALT4, FIGN, SPATA3,
TSEN54, AURKB, HEY2, RTP4, UTP6, OR4F13P, VRK1, SLAMF9, COMMD4, C1orf35, TET2, RBMXL1, SFR1, RP11-62E14.2, KIF1A, AC156455.2, ICA1L, MSANTD4, FRAS1, OTUD6A, SPRTN, RBM34, RP11-1074O12.1, VMA21, PCDHB5,
ZFHX4, SMIM29, ANKRD36BP2, KLRK1, ZNF575, HSPBP1, RPS8P3, RP11-44M6.3, CORO2B, LEMD1, FAM24B, LAMTOR2, VGLL3, TPM4P1, FEN1, RP4-566D2.1, ENKD1, RNASEH2C, INCA1, ZNF833P, COG5, CTD-2545M3.6, PPFIA4, TMEM217, RPS4XP19,
CCDC43, CTD-2583A14.10, H2AC11, RAB20, ECEL1, KHK, SYN3, GS1-393G12.13, PMFBP1, GDPD2, TLCD5, SPINK6, NPAP1P3, PRIMA1, IGF2BP2, RP3-509L4.3, FAM114A2, GLB1L2, COL9A3, DLX2, POC1A, MEF2B, MAPRE2, ASAH2, IL17RB,
RP1-168P16.3, GBA1LP, NKAIN4, PPA2, RP11-380G5.3, RP4-604A21.1, RP11-74E24.2, SPMIP6, POP1, ARHGAP4, SCRG1, APOE, IGFBP4, SAMD9L, GLRA3, PAGE2B, MAGEC1, MEP1B, MAGEB1, SDHB, PRSS56, MAGEB2, AC009950.1, PCDHA11, FTHL17
